# larval lateral VUM motor neuron of abdominal 5 neuromere

Organism: Drosophila melanogaster
Source: FlyBase phenotype annotations (phenotypic class, or the anatomical structure affected)

Larval lateral VUM motor neuron with its soma in the abdominal 5 neuromere. It forms type II synapses to a abdominal 5 segment border muscle cell and a muscle cell of abdominal 5 lateral transverse muscle 2 and a muscle cell of abdominal 5 lateral oblique muscle 1 and a muscle cell of abdominal 5 lateral transverse muscle 1 and a muscle cell of abdominal 5 lateral transverse muscle 3 and a muscle cell of abdominal 5 lateral transverse muscle 4.

Genes whose perturbation gives this phenotype (3):
- oc (ocelliless): oc<9> PMID:1997208
- sim (single-minded): sim<2> PMID:1997208
- sli (slit): sli<2> PMID:1997208

Identifier: FBbt:00002260
Synonyms: A5 lateral VUM MN; A5 MNSNa-II; abdominal 5 lateral VUM MN; abdominal 5 lateral VUM motor neuron; abdominal 5 MNSNa-II; abdominal 5 VUM3 neuron
Parent terms: is a larval abdominal 5 neuron; is a larval A1-7-innervating lateral VUM motor neuron
